Gene list: hsa-miR-99b-3p
Species: Homo sapiens
Database: Harmonizome dataset MiRTarBase microRNA Targets
Link: http://mirtarbase.mbc.nctu.edu.tw/php/detail.php?mirtid=MIRT038517
Set type: microRNA
Association: target gene-microRNA associations from low-throughput or high-throughput microRNA targeting studies
Measurement: association by data aggregation

Genes (19):
- H2BC18 (H2B clustered histone 18)
- ZNF793 (zinc finger protein 793)
- PFN1 (profilin 1)
- GALNT2 (polypeptide N-acetylgalactosaminyltransferase 2)
- MT-CO1 (mitochondrially encoded cytochrome c oxidase I)
- CA2 (carbonic anhydrase 2)
- PPP5C (protein phosphatase 5 catalytic subunit)
- ACTG1 (actin gamma 1)
- FKBP4 (FKBP prolyl isomerase 4)
- EIF3C (eukaryotic translation initiation factor 3 subunit C)
- TMEM97 (transmembrane protein 97)
- RPL27A (ribosomal protein L27a)
- BRCA1 (BRCA1 DNA repair associated)
- KIRREL1 (kirre like nephrin family adhesion molecule 1)
- EEF2 (eukaryotic translation elongation factor 2)
- SYK (spleen associated tyrosine kinase)
- ALMS1 (ALMS1 centrosome and basal body associated protein)
- DZIP1 (DAZ interacting zinc finger protein 1)
- ATP5MK (ATP synthase membrane subunit k)
